response to external biotic stimulus
Homo sapiens, miEAA, miRPathDB GO Biological process mature

microRNAs (29):
hsa-miR-125b-5p, hsa-miR-223-3p, hsa-miR-126-3p, hsa-miR-155-5p, hsa-miR-221-3p, hsa-miR-146a-5p, hsa-miR-34a-5p, hsa-miR-429, hsa-miR-125a-5p, hsa-miR-130a-3p, hsa-miR-29b-3p, hsa-miR-200c-3p, hsa-miR-132-3p, hsa-miR-145-5p, hsa-miR-143-3p, hsa-miR-148a-3p, hsa-miR-21-5p, hsa-miR-29a-3p, hsa-miR-206, hsa-miR-23a-3p, hsa-miR-451a, hsa-miR-4678, hsa-miR-138-5p, hsa-let-7a-5p, hsa-miR-142-3p,
hsa-miR-3675-5p, hsa-miR-26a-5p, hsa-miR-200b-3p, hsa-miR-376c-3p
